# pc1

Organism: Homo sapiens
Source: Harmonizome dataset GeneRIF Biological Term Annotations
Set type: biological term
Association: gene-biological term associations from literature-supported statements describing functions of genes
Measurement: association by literature curation

Genes (28):
RUNX2, CHGA, PCSK2, TPD52, KRT6A, ITPR1, KRT16, MYC, INS, OFD1, PCSK1, GNAQ, PCSK6, PKD2, WASL, FGF2, TNF, ACE, PPARGC1A, NPHP1, SCG2, CAPN1, PDCD4, NFATC1, JAK2,
ENPP1, PKD1, PACSIN2
